lymphoproliferative syndrome 1
Drosophila melanogaster, Alliance of Genome Resources disease annotations

A lymphoproliferative syndrome characterized by autosomal recessive inheritance, early childhood onset of Epstein-Barr virus-associated immune dysregulation typically manifesting as lymphoma, lymphomatoid granulomatosis, hemophagocytic lymphohistiocytosis, Hodgkin disease, and-or hypogammaglobulinemia and that has material basis in homozygous mutation in the ITK gene on chromosome 5q32.

Identifier: DOID:0060707
Synonyms: EBV-associated lymphoproliferative syndrome, autosomal 1; ITK-RELATED DISORDER; LPFS1
Parent terms: is a autosomal recessive disease; is a lymphoproliferative syndrome
Evidence codes: IEA electronic annotation

Associated genes (1):
- Btk (Bruton tyrosine kinase): implicated via orthology, IEA based on ITK (Hsa)
